# Cardiovascular morbidity

Organism: Homo sapiens
Source: DisGeNET, all sources
Class: Disease or Syndrome

Score below 0.1, mostly text-mined (75):
FGF23, SLC5A2, PCSK9, CRP, ACE, IL6, REN, EHMT1, DPP4, FABP4, GH1, GLP1R, LEP, MTHFR, NOS3, PTH, ADIPOQ, RCBTB1, COPD, GOLGA6A, ADM, ANPEP, APOE, CDKN2A, CSF2,
CST3, DBP, DES, EPO, F3, FBN1, FGF2, FGFR4, GCG, GNRH1, GSTM1, HLA-DRB1, IGF1, IL10, KIT, LDLR, LPA, MT-CO1, NHS, NPPA, NPR3, TNFRSF11B, PPARG, PTGS1, RNASE2,
S100A12, SELENOP, SFTPD, SHBG, SOD1, TNF, VDR, SELENBP1, GDF15, PPARGC1A, HPGDS, CCHCR1, WNK1, PNPLA3, COL18A1, DNER, MIR122, MIR126, MIR146A, MIR155, MIR21, MIR221, MIR223, CDKN2B-AS1, ZGLP1

UMLS: C1301700
